# Muscle weakness of limb

Organism: Homo sapiens
Source: Enrichr library DisGeNET
Set type: genes associated with a disease
Resource: https://www.disgenet.org

Genes (30):
- AMPD3 (adenosine monophosphate deaminase 3)
- ACTA1 (actin alpha 1, skeletal muscle)
- PEX7 (peroxisomal biogenesis factor 7)
- NEB (nebulin)
- POPDC1 (popeye domain cAMP effector 1)
- MPZ (myelin protein zero)
- SLC12A6 (solute carrier family 12 member 6)
- TWNK (twinkle mtDNA helicase)
- CD59 (CD59 molecule (CD59 blood group))
- AR (androgen receptor)
- VCP (valosin containing protein)
- CHRNE (cholinergic receptor nicotinic epsilon subunit)
- PABPN1 (poly(A) binding protein nuclear 1)
- PRX (periaxin)
- SLC52A3 (solute carrier family 52 member 3)
- KBTBD13 (kelch repeat and BTB domain containing 13)
- COLQ (collagen like tail subunit of asymmetric acetylcholinesterase)
- DYNC1H1 (dynein cytoplasmic 1 heavy chain 1)
- TK2 (thymidine kinase 2)
- GDAP1 (ganglioside induced differentiation associated protein 1)
- POLG (DNA polymerase gamma, catalytic subunit)
- MFN2 (mitofusin 2)
- POLG2 (DNA polymerase gamma 2, accessory subunit)
- VPS13A (vacuolar protein sorting 13 homolog A)
- PHYH (phytanoyl-CoA 2-hydroxylase)
- LMNA (lamin A/C)
- SLC52A2 (solute carrier family 52 member 2)
- TPM2 (tropomyosin 2)
- IGHMBP2 (immunoglobulin mu DNA binding protein 2)
- AMPD1 (adenosine monophosphate deaminase 1)
